Organism: Homo sapiens
Source: Gene Ontology annotations
Aspect: molecular function
Evidence codes: EXP inferred from experiment; IBA biological aspect of ancestor; IDA direct assay; IEA electronic annotation

Genes annotated directly (1):
- AOAH: enables, IDA PMID:1883828; IDA PMID:29343645; EXP PMID:8089145; IEA; 1 more

GO term: acyloxyacyl hydrolase activity
Catalysis of the reaction: 3-(acyloxy)acyl group of bacterial toxin = 3-hydroxyacyl group of bacterial toxin + a fatty acid.
Identifier: GO:0050528
Parent terms: is a carboxylic ester hydrolase activity
